Curated gene-disease associations, DisGeNET
Organism: Homo sapiens

CYANOSIS, TRANSIENT NEONATAL: HBG2
CYSTINOSIS, ATYPICAL NEPHROPATHIC (disorder): CTNS
Cacosmia: LPAR1
Cadmium poisoning: GPX4, HTT, SELENOP
Cafe-au-Lait Spots: PMS2, SPRED1, GNAS
Cafe-au-lait macules with pulmonary stenosis: NF1, MAP2K2, SPRED1
Calcification of Joints and Arteries: NT5E
Calcium Pyrophosphate Dihydrate Deposition: POMC
Calcium pyrophosphate arthropathy: ANKH
Calcium pyrophosphate deposition disease: ANKH, POMC
Caliciviridae Infections: FUT2
Camptosynpolydactyly, Complex: BHLHA9
Camurati-Engelmann Syndrome: TGFB1, IFT122
Canavan Disease: ASPA
Canavan Disease, Familial Form: ASPA
Canavan Disease, Infantile: ASPA
Canavan Disease, Juvenile: ASPA
Canavan Disease, Neonatal: ASPA
Canavan Disease, Sporadic Form: ASPA
Cancer of Digestive System: GHSR, TYMS
Cancer of Nose: MMP2
Cancer, Supratentorial: PMS2
Candida infection of genital region: LTF
Candidiasis: AIRE
Candidiasis of vagina: LTF
Candidiasis, Familial, 2: CARD9, CLEC7A
Candidiasis, Vulvovaginal: LTF
Cantu syndrome: ABCC9, KCNJ8
Cap Myopathy: TPM2, TPM3, MYPN
Cap Myopathy, Tpm2-Related: TPM2
Capillary Malformation Without Arteriovenous Malformation: RASA1, STAMBP
Capillary malformation (disorder): GNAQ, IL17RC
Carbamoyl Phosphate Synthase 1 Deficiency: CPS1
Carbamoyl-Phosphate Synthase I Deficiency Disease: CPS1
Carbohydrate Metabolism, Inborn Errors: PRKAG3
Carbohydrate deficient glycoprotein syndrome type 1o: DPM3
Carbohydrate deficient glycoprotein syndrome type 2k: TMEM165
Carboxypeptidase N Deficiency: CPN1
Carcinoid tumor of lung: MEN1
Carcinoma, Endometrioid: MSLN
